Kinase: CHUK (component of inhibitor of nuclear factor kappa B kinase complex)
Species: Homo sapiens
Database: KEA3, PTMsigDB library
Content: substrates from PTMsigDB

Substrates (22):
- ATG16L1 (autophagy related 16 like 1)
- BBC3 (BCL2 binding component 3)
- BCL3 (BCL3 transcription coactivator)
- CCND1 (cyclin D1)
- CREBBP (CREB binding lysine acetyltransferase)
- CTNNB1 (catenin beta 1)
- ELAVL1 (ELAV like RNA binding protein 1)
- ESR1 (estrogen receptor 1)
- FOXA2 (forkhead box A2)
- FOXO3 (forkhead box O3)
- MTOR (mechanistic target of rapamycin kinase)
- MTURN (maturin, neural progenitor differentiation regulator homolog)
- NCOA3 (nuclear receptor coactivator 3)
- NCOR2 (nuclear receptor corepressor 2)
- NFKB1 (nuclear factor kappa B subunit 1)
- NFKB2 (nuclear factor kappa B subunit 2)
- NFKBIA (NFKB inhibitor alpha)
- REL (REL proto-oncogene, NF-kB subunit)
- RELA (RELA proto-oncogene, NF-kB subunit)
- RELB (RELB proto-oncogene, NF-kB subunit)
- TAX1BP1 (Tax1 binding protein 1)
- TRAF4 (TNF receptor associated factor 4)
